erythrocyte homeostasis
Macaca mulatta, Gene Ontology annotations

Any process of regulating the production and elimination of erythrocytes within an organism.

Identifier: GO:0034101
Synonyms: RBC homeostasis; red blood cell homeostasis
Parent terms: is a myeloid cell homeostasis
Child terms with annotated genes: erythrocyte differentiation (56)
Aspect: biological process
Evidence codes: IEA electronic annotation

Genes annotated directly (3):
- AMPD3 (adenosine monophosphate deaminase 3): involved in, IEA
- HMOX1 (heme oxygenase 1): involved in, IEA
- NCKAP1L (NCK associated protein 1 like): involved in, IEA

Further genes annotated to more specific terms (55):
IKZF1, HCLS1, HSPA9, AHSP, UFL1, DYRK3, FLVCR1, HBG2, MFHAS1, SLC1A5, KLF1, TSPO2, KCNQ1, MED1, ZFPM1, HEATR3, SLC25A40, LYAR, HBQ1, NEMP1, F7FL02, SH2B3, CDK5RAP3, G6PD, BAP1,
MPIG6B, EPAS1, HBE1, TAL1, MYB, EPO, KIT, MIMS2, RCOR1, SMIM1, DMTN, CDIN1, UBA5, CEBPG, HBA1, SLC25A38, RPS14, JAK2, RACGAP1, ATP5IF1, PLEK2, SELENOW, HBA, HBB, KMT2E,
CASP3, ABCB10, HBM, GATA1, ZBTB7A
